TLK2
Homo sapiens, Enrichr library BioPlex 2017

Set type: proteins that physically interact with the named protein or belong to its complex
Resource: http://bioplex.hms.harvard.edu/

Genes (10):
- ASF1A (anti-silencing function 1A histone chaperone)
- CABIN1 (calcineurin binding protein 1)
- TLK1 (tousled like kinase 1)
- RFPL3 (ret finger protein like 3)
- SPATA1 (spermatogenesis associated 1)
- ASF1B (anti-silencing function 1B histone chaperone)
- IL36A (interleukin 36 alpha)
- EID3 (EP300 interacting inhibitor of differentiation 3)
- LHX6 (LIM homeobox 6)
- RPS27A (ribosomal protein S27a)
